Organism: Drosophila melanogaster
Source: Gene Ontology annotations
Aspect: molecular function
Evidence codes: IDA direct assay; ISS sequence or structural similarity

Genes annotated directly (1):
- CG1907 (uncharacterized protein): enables, ISS

Shown not to apply (1):
- Dic4 (Dicarboxylate carrier 4): enables, IDA PMID:21130726

Further genes annotated to more specific terms (37):
CG33934 VGlut CG5002 GC2 CG5404 Ekar GluRIIE CG9582 CG7309 GluRIIA CG6893 GluRIIB Nmdar2 Indy-2 CG16736 KaiR1D Indy Eaat2 Dic2 aralar1 GC1 Grik CG5254 Eaat1 clumsy
sea Ucp4A Dic3 Nmdar1 CG11155 GluRIID MFS9 GluRIA GluRIIC Dic1 dmGlut Prestin

GO term: dicarboxylic acid transmembrane transporter activity
Enables the transfer of dicarboxylic acids from one side of a membrane to the other. A dicarboxylic acid is an organic acid with two COOH groups.
Identifier: GO:0005310
Parent terms: is a carboxylic acid transmembrane transporter activity
Child terms with annotated genes: 3-sulfino-L-alanine: proton, glutamate antiporter activity (1); glutamate-gated receptor activity (13); L-glutamate transmembrane transporter activity (7); alpha-ketoglutarate transmembrane transporter activity (2); C4-dicarboxylate transmembrane transporter activity (17); sodium:dicarboxylate symporter activity (5); oxalate transmembrane transporter activity (3)
